# prolyl-tRNA aminoacylation

Organism: Pseudomonas aeruginosa PAO1
Source: Gene Ontology annotations
Aspect: biological process
Evidence codes: IBA biological aspect of ancestor; IEA electronic annotation

The process of coupling proline to prolyl-tRNA, catalyzed by prolyl-tRNA synthetase. The prolyl-tRNA synthetase is a class-II synthetase. The activated amino acid is transferred to the 3'-OH group of a methionine-accetping tRNA.

Genes annotated directly (1):
- proS (proline--tRNA ligase): involved in, IEA; IBA

Identifier: GO:0006433
Parent terms: is a tRNA aminoacylation for protein translation
